brain morphogenesis
Homo sapiens, miEAA, miRPathDB GO Biological process mature

microRNAs (5):
hsa-miR-6826-5p hsa-miR-200a-5p hsa-miR-29a-3p hsa-miR-376c-3p hsa-miR-221-3p
